Organism: Aspergillus nidulans FGSC A4
Source: Gene Ontology annotations
Aspect: molecular function
Evidence codes: IBA biological aspect of ancestor; IEA electronic annotation

Genes annotated directly (1):
- ANIA_01403: enables, IBA; IEA

GO term: porphobilinogen synthase activity
Catalysis of the reaction: 2 5-aminolevulinate = 2 H2O + H+ + porphobilinogen.
Identifier: GO:0004655
Synonyms: aminolevulinate dehydratase activity; delta-aminolevulinic acid dehydratase activity
Parent terms: is a hydro-lyase activity
